Organism: Homo sapiens
Source: Human Phenotype Ontology gene annotations

Genes in whose patients this phenotype was looked for and not seen (1):
- COPG1 (coat protein complex I subunit gamma 1): immunodeficiency 128 (OMIM:620983, 0/5)

Further genes annotated to more specific terms (20):
AK2, BCL11B, DCLRE1C, FOXN1, IKZF2, IL2RG, IRF1, IRF4, ITPR3, MAN2B2, NHEJ1, PIK3R1, POLD1, POLD3, PTCRA, RAG1, RAG2, SASH3, SMARCAL1, SYK

Phenotype: Abnormal naive T cell proportion
Any abnormality in the proportion of naive T cells relative to the total number of T cells.
Identifier: HP:0031396
Synonyms: Abnormal proportion of naive T cells; Abnormal proportion of naive thymus-derived, alpha-beta T cells
Parent terms: is a Abnormal T cell subset number
Child terms with annotated genes: Decreased naive T cell proportion (20); Increased naive T cell proportion (1); Abnormal naive CD4+ T cell proportion (16); Abnormal naive CD8+ T cell proportion (10)
